Organism: Mus musculus
Source: Gene Ontology annotations
Aspect: biological process
Evidence codes: IGI genetic interaction; IMP mutant phenotype

Genes annotated directly (18):
- Gata2 (GATA binding protein 2): acts upstream of or within, IMP (occurs in liver) PMID:8078582; IMP (occurs in embryo) PMID:9822612
- Sp3 (trans-acting transcription factor 3): acts upstream of or within, IGI with Sp1 (occurs in blood) PMID:17584888
- Kmt2a (lysine (K)-specific methyltransferase 2A): involved in, IMP PMID:15556871
- Bcr (BCR activator of RhoGEF and GTPase): acts upstream of or within, IMP PMID:7889565
- Mpl (Mpl proto-oncogene, thrombopoietin receptor): acts upstream of or within, IMP PMID:20711984
- Tgfbr3 (transforming growth factor, beta receptor III): involved in, IMP PMID:12773577
- Tal1 (T cell acute lymphocytic leukemia 1): acts upstream of or within, IMP (occurs in liver) PMID:18550854; IMP PMID:8861941
- Hoxb3 (homeobox B3): acts upstream of or within, IGI with Hoxa9 (occurs in bone marrow) PMID:17761289; IGI with Hoxb4 (occurs in bone marrow) PMID:17761289
- Sp1 (trans-acting transcription factor 1): acts upstream of or within, IGI with Sp3 (occurs in blood) PMID:17584888
- Hoxa9 (homeobox A9): acts upstream of or within, IGI with Hoxb3 (occurs in bone marrow) PMID:17761289; IGI with Hoxb4 (occurs in bone marrow) PMID:17761289
- Runx1 (runt related transcription factor 1): acts upstream of or within, IMP PMID:10207104
- Mfap5 (microfibrillar associated protein 5): involved in, IMP PMID:23963447
- Hoxb4 (homeobox B4): acts upstream of or within, IGI with Hoxa9 (occurs in bone marrow) PMID:17761289; IGI with Hoxb3 (occurs in bone marrow) PMID:17761289
- Meis1 (Meis homeobox 1): acts upstream of or within, IMP (occurs in liver) PMID:15882575
- Zfp36l2 (zinc finger protein 36, C3H type-like 2): involved in, IMP PMID:19633199
- Lyl1 (lymphoblastomic leukemia 1): involved in, IMP PMID:16514064
- Adar (adenosine deaminase, RNA-specific): acts upstream of or within, IMP (occurs in liver) PMID:14615479
- Cbfb (core binding factor beta): acts upstream of or within, IMP (occurs in liver) PMID:9159135

Further genes annotated to more specific terms (4):
- Ncor1 (nuclear receptor co-repressor 1)
- Cdk5rap3 (CDK5 regulatory subunit associated protein 3)
- Zfpm1 (zinc finger protein, multitype 1)
- Smarca4 (SWI/SNF related, matrix associated, actin dependent regulator of chromatin, subfamily a, member 4)

GO term: definitive hemopoiesis
A second wave of blood cell production that, in vertebrates, generates long-term hemopoietic stem cells that continuously provide erythroid, myeloid and lymphoid lineages throughout adulthood.
Identifier: GO:0060216
Synonyms: definitive haemopoiesis; definitive hematopoiesis
Parent terms: is a hemopoiesis
Child terms with annotated genes: definitive erythrocyte differentiation (5)
